Human papillomavirus type 78 replication protein E1 (gene: E1)
Homo sapiens, Enrichr library Virus-Host PPI P-HIPSTer 2020

Set type: human proteins that interact, or are predicted to interact, with a virus or viral protein
Resource: http://phipster.org/

Genes (16):
- ATM (ATM serine/threonine kinase)
- BRCA1 (BRCA1 DNA repair associated)
- ELAVL1 (ELAV like RNA binding protein 1)
- ESR1 (estrogen receptor 1)
- GRB2 (growth factor receptor bound protein 2)
- ITGA4 (integrin subunit alpha 4)
- NPM1 (nucleophosmin 1)
- SFN (stratifin)
- TERF2 (telomeric repeat binding factor 2)
- TK1 (thymidine kinase 1)
- YWHAB (tyrosine 3-monooxygenase/tryptophan 5-monooxygenase activation protein beta)
- YWHAE (tyrosine 3-monooxygenase/tryptophan 5-monooxygenase activation protein epsilon)
- YWHAG (tyrosine 3-monooxygenase/tryptophan 5-monooxygenase activation protein gamma)
- YWHAH (tyrosine 3-monooxygenase/tryptophan 5-monooxygenase activation protein eta)
- YWHAQ (tyrosine 3-monooxygenase/tryptophan 5-monooxygenase activation protein theta)
- YWHAZ (tyrosine 3-monooxygenase/tryptophan 5-monooxygenase activation protein zeta)
